# chemokines and inflammatory molecules in myeloid cells (M86.0)

Organism: Homo sapiens
Source: Blood transcription modules (Li and others, 2014)

Genes (19):
ADORA2A /// CYTSA, BCL2A1, CCL20, CCL4, CXCL1, CXCL2, DUSP1, G0S2, GCH1, HS3ST3B1, IL1B, NFKB1, NFKBIA, PDE4B, SLAMF7, TNF, TNFAIP3, TNFAIP6, TRAF1
